# GO0045986 negative regulation of smooth muscle contraction

Organism: Mus musculus
Source: miEAA, miRWalk GO mature

microRNAs (2):
mmu-miR-101a-3p, mmu-miR-199a-3p
